Organism: Mus musculus
Source: Alliance of Genome Resources curated wild-type expression
Aspect: anatomical structure

Genes expressed here (22):
- Bmp4 (bone morphogenetic protein 4): (TS20, RNA in situ) PMID:19608221; (TS19, RNA in situ) PMID:12694205; 1 more
- Cdon (cell adhesion associated, oncogene regulated): (TS19, RNA in situ) PMID:10974670
- Daam2 (dishevelled associated activator of morphogenesis 2): (TS17, RNA in situ) PMID:15464228
- Dkk1 (dickkopf WNT signaling pathway inhibitor 1): (TS19, RNA in situ) PMID:15615879
- Flrt3 (fibronectin leucine rich transmembrane protein 3): (TS19, RNA in situ) PMID:19635589
- Foxf2 (forkhead box F2): (TS17, RNA in situ) PMID:14745957
- Fzd7 (frizzled class receptor 7): (TS19, RNA in situ) PMID:18364260
- Gtf2ird1 (general transcription factor II I repeat domain-containing 1): (TS17, knock-in reporter) PMID:17239664
- Irx3 (Iroquois related homeobox 3): (TS17, RNA in situ) PMID:9486539
- Klf4 (Kruppel-like transcription factor 4 (gut)): (TS19, RNA in situ) PMID:12845703
- Map1b (microtubule-associated protein 1B): (TS17, immunohistochemistry) PMID:8651505
- Msx1 (msh homeobox 1): (TS17, RNA in situ) PMID:32457899
- Ncam1 (neural cell adhesion molecule 1): (TS17, immunohistochemistry) PMID:8651505
- Or2c1 (olfactory receptor family 2 subfamily C member 1): (TS20, immunohistochemistry) PMID:15342743; (TS20, RNA in situ) PMID:15342743
- Pax9 (paired box 9): (TS17, RNA in situ) PMID:18572160
- Rarb (retinoic acid receptor, beta): (TS19, RNA in situ) PMID:9590554
- Six1 (sine oculis-related homeobox 1): (TS17, RNA in situ) PMID:17880938; (TS15, RNA in situ) PMID:17880938
- Slc2a4 (solute carrier family 2 (facilitated glucose transporter), member 4): (TS19, immunohistochemistry) PMID:10965149
- Spred2 (sprouty-related EVH1 domain containing 2): (TS19, knock-in reporter) PMID:20882678
- Tbx15 (T-box 15): (TS18, RNA in situ) PMID:15615879
- Tgfb1 (transforming growth factor, beta 1): (TS17, RNA in situ) PMID:2015789
- Vim (vimentin): (TS17, immunohistochemistry) PMID:8651505

Further genes annotated to more specific terms (82):
Alx1 Alx3 Alx4 Axin2 Barx1 Carm1 Crabp1 Crabp2 Ctnnb1 Cxcr4 Dach1 Dusp6 Elk3 Enpp2 Eps8 Erbb4 Etv4 Exoc1 Eya1 Fgfr1 Fgfr2 Flnb Flrt2 Fras1 Frem1
Frem2 Frzb Fscn1 Gata2 Gata3 Gata6 Gli1 Htr2a Htr2b Il11ra2 Kat6b Kdr Lef1 Leo1 Lingo2 Mgp Mid1 Mid2 Mir376c Mki67 Mkx Mmrn1 Msx2 Nr2f1 Nr2f2
Pax3 Pax7 Pbx3 Pclaf Postn Prrx1 Prrx2 Ptch1 Ptprz1 Ranbp1 Rara Rarg Rbp1 Rdh10 Rxrg Satb2 Septin5 Shox2 Six2 Slk Stra6 Syne2 Tbx22 Tcf7 Tfap2a
Tfap2b Tfap2c Tmem26 Twist1 Vegfd Wnt5a Zbtb16

Structure: nasal process mesenchyme
Identifier: EMAPA:35586
Parent terms: is a nasal mesenchyme; part of nasal process; part of facial prominence mesenchyme
Child terms with annotated genes: fronto-nasal process mesenchyme (51); frontal process mesenchyme (8); latero-nasal process mesenchyme (33); medial-nasal process mesenchyme (40)
